Organism: Homo sapiens
Source: CellMarker 2.0
Tissue: Germ
Condition: normal

Marker genes (4):
- CD45RA: company (PMID )
- CD34 (CD34 molecule): company (PMID )
- IL3RA (interleukin 3 receptor subunit alpha): reported as CD123; company (PMID )
- CD38 (CD38 molecule): company (PMID )

Cell type: Granulocyte-monocyte progenitor, Germ
Cell Ontology: CL:0000553
